# RNASET2-deficient cystic leukoencephalopathy

Organism: Drosophila melanogaster
Source: Alliance of Genome Resources disease annotations
Evidence codes: IEA electronic annotation

A leukodystrophy that is characterized by non-progressive leukoencephalopathy, bilateral cysts in the anterior part of the temporal lobe, cerebral white matter anomalies and severe psychomotor impairment.

Associated genes (1):
- RNaseX25 (Ribonuclease X25): implicated via orthology, IEA based on RNASET2 (Hsa), rnaset2 (Dre)

Identifier: DOID:0081007
Synonyms: Cystic Leukoencephalopathy; Cystic Leukoencephalopathy without Megalencephaly; infantile-onset RNASET2 deficient cystic leukoencephalopathy; LEUKOENCEPHALOPATHY, CYSTIC, WITHOUT MEGALENCEPHALY; RNASET2-RELATED CONDITION
Parent terms: is a autosomal recessive disease; is a leukodystrophy; is a Leukoencephalopathies; is a Cysts
